Organism: Homo sapiens
Source: ChEA3 tissue library, pancreas
Content: genes co-expressed with the factor in samples of this tissue

Co-expressed genes (300):
TRBV4-2, MS4A15, RP11-321E2.7, RP11-321E2.8, CA5AP1, CRTAM, TRIM42, OR6C3, DCAF8L1, OR10Z1, FCGR1BP, CLEC4M, OR52E7P, MAGEB16, CRIPTOP1, TRAV36DV7, TRAV8-3, LL22NC03-75A1.9, RP11-2A1.1, RP11-350E12.6, RP11-517A5.6, PAXBP1P1, TRAJ24, OR5T3, RPL5P16,
IGHD3-9, RP11-73B8.3, CLEC12B, TRDJ2, HMGB3P21, UGT2A2, IGLV3-13, TCHHL1, CRYBA4, REXO1L12P, BRWD1P3, RPL12P5, RP5-908D6.1, IRX1P1, FAM238A, RP11-583F24.7, IGKV2D-30, RP11-432M8.13, HBG2, RBM22P13, TRAV41, RP11-81M19.3, TRBJ2-6, RP11-18O15.1, CTD-2060C23.1,
OR5AK4P, IFNG, GIMAP3P, DDX43P1, MLLT3, RP11-312A15.3, CD160, TNFRSF17, IGHV4-28, TRAV13-2, TRAV38-1, TET1P1, IGKJ3, ZNF705A, TRIM51FP, PSAT1P3, RSU1P3, RP11-402P6.15, RP11-346E8.1, GUCY2EP, PRSS37, IGKV2D-28, KIR3DL2, GAGE12E, OR51B6,
RP11-64B16.2, DNASE1L3, PAQR9, AC018755.18, DUX4L9, GOLGA8Q, TRBV1, TRAV6, ETV3L, RPL7AP6, UTS2, KRTAP3-3, WASF4P, IL2RA, KLRK1, CD28, CRYBB1, NR5A1, GALP, DUX4L27, GZMB, FAM9C, WNT1, TCEANC, RP11-8H2.1,
CLEC7A, TRAV3, HBG1, FUT7, IL15, SCIMP, SLC25A3P1, IKZF3, ABCC13, RP1-34B20.4, CD180, FCN2, FLACC1, GZMK, UBTFL8, IGHV1-3, ZBTB8OSP2, AF196972.3, FGFBP2, CEACAMP3, NCR3, TRGV10, IGKJ1, PTPN22, OR4K4P,
STAB2, DCDC2C, TRGC1, RP11-212D19.4, SKA2P1, RASGRP4, NCF1B, ADH1B, OR10P1, CD247, OR5L2, OR6Y1, HBA1, RP11-632K20.2, LY9, OR11I1P, BARHL2, MEOX2, METTL25, ARL2BPP7, OIT3, TRBV19, IGHE, TMPRSS11F, RP11-12A2.1,
RP11-321E2.9, OR3B1P, RAB44, HBA2, MTND4LP26, CLEC17A, OR8K3, RP4-800O15.3, NLRP12, KIR2DL4, PCOTH, PRAM1, MSX2P1, AC079248.1, SIGLEC22P, RP11-355I22.8, TCL1B, CTD-3187F8.15, RP11-603B24.6, CTD-2509G16.1, IGLV1-41, RP11-440D17.6, OR7E121P, RP11-510M2.7, ITK,
DNAH8, RP11-77P16.3, CCDC91, CLECL1, RP11-1281K21.1, UBTFL6, SHE, SOWAHD, CEACAM8, RP11-206L10.8, IGLV5-37, PREX2, SDR9C7, TRGV8, TRDC, TP53TG3D, EPB41, AC009065.1, LINC00266-2P, ABRAXAS1, SNAPC5P1, RP11-849F2.7, EIF4BP9, FBXO36P1, RP11-820K3.4,
MEFV, CTSL3P, SOCS2P2, DEFA1B, LRRC25, DTHD1, RP11-74M13.5, SYN3, GYPA, OR2B11, ZNF831, SPRR2B, GALNT15, SLAMF6, IRF4, CD300LG, RP11-365H23.1, DCANP1, IGKV2-29, GPM6A, PSMC1P12, TRPC3, FBXW7, TLR8, RELL1,
TPO, TNFSF13B, RP3-400B16.2, CD244, EVI2A, IGLC6, APBB1IP, TRBV21-1, H2AC20, CD48, F9, CXCR1, NFE2, ARHGAP15, TESPA1, IL16, CX3CR1, H1-3, ART4, CTD-2370N5.3, KLRC1, LY86, C1orf115, SCML4, CD5L,
GZMA, NLRC3, LOXHD1, TTC16, DEFA3, KLHL6, IKZF1, PRKCH, RP11-973N13.2, ABC7-481722F1.1, FPR1, PTPRC, TRAV26-1, GMFG, TCP11L2, PRF1, FAM124B, ZCCHC7, CR1, CTD-3092A11.1, CCDC66, TKTL1, RP11-395M19.1, USP12PX, CLEC12A,
TRDV2, PRSS57, ARHGAP25, KIR2DL1, LAX1, FAM78A, IL18RAP, PTX4, IGKV1D-27, RHAG, PRSS40A, TMEM185AP1, GOLGA8O, ADRA1A, TAS2R6P, ARL11, VPREB3, ADGRE1, GZMM, CLEC2B, TXK, DISC1, CLEC3B, OMA1, MIOXP1

Transcription factor: TPRX1 (tetrapeptide repeat homeobox 1)
